Organism: Homo sapiens
Source: Gene Ontology annotations
Aspect: biological process
Evidence codes: IBA biological aspect of ancestor; IDA direct assay; IEA electronic annotation; IMP mutant phenotype; ISS sequence or structural similarity; NAS non-traceable author statement; TAS traceable author statement

Genes annotated directly (21):
- AFG3L2 (AFG3 like matrix AAA peptidase subunit 2): involved in, ISS; IEA
- CASP1 (caspase 1): involved in, IDA PMID:11821383; IDA PMID:32109412
- CASP4 (caspase 4): involved in, IDA PMID:32109412; IDA (part of protein maturation; part of non-canonical inflammasome complex assembly) PMID:34671164
- CASP6 (caspase 6): involved in, IDA PMID:19133298
- CTSL (cathepsin L): involved in, IDA PMID:9468501
- DHH (desert hedgehog signaling molecule): involved in, IEA; ISS
- F12 (coagulation factor XII): involved in, IDA PMID:18725990
- FAM111A (FAM111 trypsin like peptidase A): involved in, IDA PMID:32165630
- FXN (frataxin): involved in, IDA PMID:12785837
- HJV (hemojuvelin BMP co-receptor): involved in, IMP PMID:18335997
- HTRA2 (HtrA serine peptidase 2): involved in, TAS PMID:11602612
- IHH (Indian hedgehog signaling molecule): involved in, IEA; ISS
- KLK6 (kallikrein related peptidase 6): involved in, NAS PMID:12878203
- MYRF (myelin regulatory factor): involved in, IEA; ISS; IBA
- MYRFL (myelin regulatory factor like): involved in, IEA; IBA
- OMA1 (OMA1 zinc metallopeptidase): involved in, ISS; IEA
- PCSK9 (proprotein convertase subtilisin/kexin type 9): involved in, IDA PMID:14622975; IEA
- PIDD1 (p53-induced death domain protein 1): involved in, IDA PMID:17159900
- SHH (sonic hedgehog signaling molecule): involved in, IEA; ISS (part of protein maturation); ISS
- SPRTN (SprT-like N-terminal domain): involved in, IDA PMID:27852435; IDA PMID:27871365; IDA PMID:27871366; IDA PMID:32649882
- TMPRSS2 (transmembrane serine protease 2): involved in, IMP PMID:21068237; IBA

Genes annotated directly: involved in, IEA (4):
- PCSK2 (proprotein convertase subtilisin/kexin type 2)
- PARP1 (poly(ADP-ribose) polymerase 1)
- CAPN2 (calpain 2)
- PISD (phosphatidylserine decarboxylase)

GO term: protein autoprocessing
Processing which a protein carries out itself. This involves actions such as the autolytic removal of residues to generate the mature form of the protein.
Identifier: GO:0016540
Parent terms: is a protein processing
